Lymphoma, AIDS-Related
Homo sapiens, Harmonizome dataset HuGE Navigator Gene-Phenotype Associations

Set type: phenotype
Association: gene-phenotype associations by automated GWAS curation
Measurement: genetic association by text-mining

Genes (13):
APOE, CXCR5, IL10RA, IL13, TNF, IL10, IL4R, IL4, CCL5, LTA, BCL6, CXCL12, CXCL13
